Structure: posterior pancreatic bud
Species: Danio rerio
Database: Alliance of Genome Resources curated wild-type expression
Description: Pancreatic bud that forms dorsal and adjacent to the developing intestine.
Identifier: ZFA:0001370
Synonyms: caudal anlage; dorsal pancreatic anlage
Parent terms: is a pancreatic bud
Aspect: zebrafish anatomy

Genes expressed here (40):
- anxa4 (annexin A4): (Pharyngula:Prim-25, RNA in situ) PMID:25176043; (Pharyngula:Prim-15, RNA in situ) PMID:25176043; 1 more
- arxa (aristaless related homeobox a): (Pharyngula:Prim-15, RNA in situ) PMID:23244389; (Pharyngula:Prim-15, RNA in situ) PMID:20040487; 3 more
- ca5a (carbonic anhydrase 5a): (Pharyngula:Prim-5, RNA in situ) PMID:22745834
- cdx4 (caudal type homeobox 4): (Pharyngula:Prim-5, RNA in situ) PMID:28327131
- cpe (carboxypeptidase E): (Pharyngula:Prim-5, RNA in situ) PMID:28327131
- dachb (dachshund b): (Pharyngula:Prim-15, RNA in situ) PMID:20869363; (Pharyngula:Prim-5, RNA in situ) PMID:20869363
- dkk3b (dickkopf WNT signaling pathway inhibitor 3b): (Pharyngula:Prim-5, RNA in situ) PMID:28327131
- etv1 (ETS variant transcription factor 1): (Pharyngula:Prim-5, RNA in situ) PMID:28327131
- fev (FEV transcription factor, ETS family member): (Pharyngula:Prim-5, RNA in situ) PMID:28327131
- foxa1 (forkhead box A1): (Pharyngula:Prim-5, RNA in situ) PMID:27545838
- foxa3 (forkhead box A3): (Pharyngula:Prim-25, RNA in situ) PMID:26392552
- gcga (glucagon a): (Pharyngula:Prim-15, RNA in situ) PMID:20869363; (Pharyngula:Prim-15, RNA in situ) PMID:20040487; 6 more
- ghrl (ghrelin and obestatin prepropeptide): (Pharyngula:Prim-15, RNA in situ) PMID:20040487; (Pharyngula:Prim-15, RNA in situ) PMID:20177065; 1 more
- gpr22a (G protein-coupled receptor 22a): (Pharyngula:Prim-5, RNA in situ) PMID:28327131
- hhex (hematopoietically expressed homeobox): (Pharyngula:Prim-5, RNA in situ) PMID:27545838; (Pharyngula:Prim-5, RNA in situ) PMID:18367159; 11 more
- ins (preproinsulin): (Pharyngula:Prim-5, immunohistochemistry) PMID:33449448; (Pharyngula:Prim-15, immunohistochemistry) PMID:33449448; 28 more
- isl1a (ISL LIM homeobox 1a): (Pharyngula:Prim-25, RNA in situ) PMID:23835295; (Pharyngula:Prim-25, RNA in situ) PMID:17942484; 10 more
- jag1b (jagged canonical Notch ligand 1b): (Pharyngula:Prim-5, RNA in situ) PMID:15830385
- map3k15 (mitogen-activated protein kinase kinase kinase 15): (Pharyngula:Prim-5, RNA in situ) PMID:28327131
- mnx1 (motor neuron and pancreas homeobox 1): (Hatching:Long-pec, RNA in situ) PMID:15063174; (Pharyngula:Prim-5, RNA in situ) PMID:22426004; 3 more
- myt1b (myelin transcription factor 1b): (Pharyngula:Prim-5, RNA in situ) PMID:28327131
- neurod1 (neuronal differentiation 1): (Pharyngula:Prim-5, RNA in situ) PMID:20040487
- nkx6-1 (NK6 homeobox 1): (Pharyngula:Prim-5, RNA in situ) PMID:23244389; (Pharyngula:Prim-5, RNA in situ) PMID:20122912
- nkx6-2 (NK6 homeobox 2): (Pharyngula:Prim-5, RNA in situ) PMID:20122912
- pax4 (paired box 4): (Pharyngula:Prim-15, RNA in situ) PMID:23244389; (Pharyngula:Prim-5, RNA in situ) PMID:23244389; 1 more
- pax6b (paired box 6b): (Pharyngula:Prim-5, RNA in situ) PMID:23518338; (Pharyngula:Prim-5, RNA in situ) PMID:23016906
- pcsk1 (proprotein convertase subtilisin/kexin type 1): (Pharyngula:Prim-5, RNA in situ) PMID:28327131
- pcsk2 (proprotein convertase subtilisin/kexin type 2): (Pharyngula:Prim-5, RNA in situ) PMID:28327131
- pdx1 (pancreatic and duodenal homeobox 1): (Pharyngula:High-pec, RNA in situ) PMID:26845333; (Pharyngula:Prim-25, RNA in situ) PMID:18410733; 3 more
- pnoca (prepronociceptin a): (Hatching:Long-pec, RNA in situ) PMID:28327131
- ppdpfb (pancreatic progenitor cell differentiation and proliferation factor b): (Pharyngula:Prim-5, RNA in situ) PMID:28327131
- prox1a (prospero homeobox 1a): (Pharyngula:Prim-25, RNA in situ) PMID:31697936; (Pharyngula:Prim-5, RNA in situ) PMID:23720049
- rab3da (RAB3D, member RAS oncogene family, a): (Pharyngula:Prim-5, RNA in situ) PMID:30504219
- scinlb (scinderin like b): (Pharyngula:Prim-5, RNA in situ) PMID:28327131
- sox4b (SRY-box transcription factor 4b): (Pharyngula:Prim-5, RNA in situ) PMID:23244389; (Pharyngula:Prim-5, RNA in situ) PMID:20040487; 2 more
- sox9b (SRY-box transcription factor 9b): (Pharyngula:Prim-25, RNA in situ) PMID:31697936
- spon1b (spondin 1b): (Pharyngula:Prim-5, RNA in situ) PMID:16246260; (Pharyngula:Prim-5, RNA in situ) PMID:28327131
- sst1.1 (somatostatin 1, tandem duplicate 1): (Pharyngula:Prim-15, RNA in situ) PMID:21989909
- sst2 (somatostatin 2): (Pharyngula:Prim-5, RNA in situ) PMID:11161572; (Pharyngula:Prim-5, RNA in situ) PMID:19416885; 6 more
- tbx2b (T-box transcription factor 2b): (Pharyngula:Prim-5, RNA in situ) PMID:28327131
